# diacylglycerol binding (GO:0019992)

Organism: Homo sapiens
Source: miEAA, GO Annotations indirect mature

microRNAs (124):
hsa-miR-4677-3p hsa-miR-10b-5p hsa-miR-6783-3p hsa-miR-4652-3p hsa-miR-4695-3p hsa-miR-23a-5p hsa-miR-3155b hsa-miR-6825-5p hsa-miR-138-2-3p hsa-miR-1269a hsa-miR-373-3p hsa-miR-4267 hsa-miR-939-3p hsa-miR-1343-3p hsa-miR-509-3p hsa-miR-4264 hsa-miR-5002-5p hsa-miR-375-3p hsa-miR-6809-3p hsa-miR-26b-5p hsa-miR-30e-3p hsa-miR-6890-3p hsa-miR-4743-3p hsa-miR-5089-3p hsa-miR-4524b-3p
hsa-miR-484 hsa-miR-935 hsa-miR-6783-5p hsa-miR-659-3p hsa-miR-3161 hsa-miR-766-5p hsa-miR-339-5p hsa-miR-6742-3p hsa-miR-29b-2-5p hsa-miR-6787-3p hsa-miR-4529-3p hsa-miR-30e-5p hsa-miR-498-5p hsa-miR-5583-3p hsa-miR-6837-3p hsa-miR-6833-3p hsa-miR-6854-5p hsa-miR-149-5p hsa-miR-599 hsa-miR-877-5p hsa-miR-765 hsa-miR-30c-5p hsa-miR-192-5p hsa-miR-21-5p hsa-miR-6782-5p
hsa-miR-16-5p hsa-miR-4720-5p hsa-miR-8058 hsa-miR-6499-3p hsa-miR-569 hsa-miR-335-5p hsa-miR-3155a hsa-miR-488-5p hsa-miR-6824-5p hsa-miR-30d-5p hsa-miR-1269b hsa-miR-30d-3p hsa-miR-1304-3p hsa-miR-30a-3p hsa-miR-409-3p hsa-miR-106b-5p hsa-miR-6852-5p hsa-miR-221-3p hsa-miR-19a-3p hsa-miR-5009-5p hsa-miR-6791-3p hsa-miR-335-3p hsa-miR-5001-3p hsa-miR-525-5p hsa-miR-4768-5p
hsa-miR-215-5p hsa-miR-3620-3p hsa-miR-615-3p hsa-miR-6748-3p hsa-miR-8066 hsa-miR-6515-3p hsa-miR-660-3p hsa-miR-3942-3p hsa-miR-455-3p hsa-miR-6778-3p hsa-miR-4645-3p hsa-miR-6829-3p hsa-miR-708-3p hsa-miR-143-5p hsa-miR-4797-3p hsa-miR-26a-5p hsa-miR-5588-3p hsa-miR-675-5p hsa-miR-6836-3p hsa-miR-30a-5p hsa-miR-29a-3p hsa-miR-127-5p hsa-miR-23b-5p hsa-let-7b-5p hsa-miR-24-3p
hsa-miR-4753-3p hsa-miR-7977 hsa-miR-1910-5p hsa-miR-7106-5p hsa-miR-3180-5p hsa-miR-4517 hsa-miR-1-3p hsa-miR-19b-3p hsa-miR-155-5p hsa-miR-92a-3p hsa-miR-412-3p hsa-miR-4466 hsa-miR-4679 hsa-miR-4772-3p hsa-miR-1306-5p hsa-miR-520a-5p hsa-miR-6736-3p hsa-miR-30b-5p hsa-miR-4438 hsa-miR-125b-5p hsa-miR-6754-3p hsa-miR-7152-3p hsa-miR-10a-5p hsa-miR-5571-3p
